Eif4a2
Mus musculus, miEAA, NPInter mature

microRNAs (58):
- mmu-miR-204-5p
- mmu-miR-879-3p
- mmu-miR-135a-5p
- mmu-miR-295-3p
- mmu-miR-200c-3p
- mmu-miR-20a-3p
- mmu-miR-106b-3p
- mmu-miR-7a-1-3p
- mmu-miR-1193-3p
- mmu-miR-181b-5p
- mmu-miR-5129-3p
- mmu-miR-382-3p
- mmu-miR-200b-3p
- mmu-miR-294-3p
- mmu-miR-101b-3p
- mmu-miR-370-3p
- mmu-miR-181a-5p
- mmu-miR-1b-5p
- mmu-miR-669h-3p
- mmu-miR-1896
- mmu-miR-467g
- mmu-miR-299a-5p
- mmu-miR-706
- mmu-miR-7670-3p
- mmu-miR-211-5p
- mmu-miR-325-3p
- mmu-miR-181c-5p
- mmu-miR-291a-3p
- mmu-miR-216b-5p
- mmu-miR-1949
- mmu-miR-669k-3p
- mmu-miR-1192
- mmu-miR-429-3p
- mmu-miR-145b
- mmu-miR-182-5p
- mmu-miR-154-5p
- mmu-miR-145a-3p
- mmu-miR-381-3p
- mmu-miR-106a-5p
- mmu-miR-668-3p
- mmu-miR-33-3p
- mmu-miR-409-3p
- mmu-miR-335-5p
- mmu-miR-369-3p
- mmu-miR-709
- mmu-miR-495-3p
- mmu-miR-101a-3p
- mmu-miR-466l-3p
- mmu-miR-669f-3p
- mmu-miR-181d-5p
- mmu-miR-6240
- mmu-miR-338-3p
- mmu-miR-20b-3p
- mmu-miR-653-5p
- mmu-miR-3099-3p
- mmu-miR-17-3p
- mmu-miR-135b-5p
- mmu-miR-93-3p
